Pathway: PID_P38_GAMMA_DELTA_PATHWAY
Species: Rattus norvegicus
Database: MSigDB C2, Enrichment Map gene sets
Note: members projected from human orthologs

Genes (9):
Ccnd1, Eef2k, Map2k3, Map2k6, Mapk12, Mapk13, Pkn1, Snta1, Stmn1
